Organism: Gallus gallus
Source: Gene Ontology annotations
Aspect: molecular function
Evidence codes: IEA electronic annotation

Genes annotated directly (2):
- MSH2 (mutS homolog 2): contributes to, IEA
- MSH3 (mutS homolog 3): contributes to, IEA

GO term: dinucleotide repeat insertion binding
Binding to a double-stranded DNA region containing a dinucleotide repeat insertion or a deletion resulting in unpaired dinucleotide repeats.
Identifier: GO:0032181
Parent terms: is a dinucleotide insertion or deletion binding
